# positive regulation of calcium-mediated signaling (GO:0050850)

Organism: Rattus norvegicus
Source: miEAA, GO Annotations indirect mature

microRNAs (1):
rno-miR-542-3p
